Organism: Danio rerio
Source: FishEnrichr library GO Cellular Component 2018
Set type: genes annotated to a Gene Ontology cellular component

Genes (128):
aatf abt1 adad1 adad2 adar adarb1a adarb1b adarb2 aopep blm bms1 brix1 bud23 bysl cdc14b cdkn2aip dcaf13 dedd dedd2 dhx33 dhx37 dhx9 ebna1bp2 eif6 emg1
eri1 exosc1 exosc4 exosc5 exosc6 fam32a fbl fcf1 frg1 ftsj3 gnl2 gnl3 gnl3l ilf2 imp4 jmjd6 katnbl1 kri1 krr1 llph lsm6 mak16 meaf6 mrto4 mybbp1a
myf5 n4bp1 nat10 ngdn nip7 nkrf nle1 noc2l noc4l nol10 nol11 nol7 nolc1 nom1 nop16 nop2 npm1a npm1b npm2a npm2b nsa2 nsun5 nusap1 pa2g4a pa2g4b
pdcd11 pes1 phf2 phf8 pinx1 plk4 pno1 ppid prkrip1 pum3 rasl11a rbm14b rbm19 rbm28 rcl1 rmp64 rnf213b rpf1 rpf2 rps13 rps19bp1 rrp36 rrp8 rrs1 samtor
sap30l sdad1 setd3 setd4 sf3b4 si:dkey-251i10 spty2d1 surf6 tent4a top1a top1b top1mt tut1 upf3a upf3b urb2 utp11 utp20 utp23 utp25 utp3 wdr12 wdr36 wdr46 wdr55
wdr74 xtbd1 zgc:173742

Gene list: nucleolus (GO:0005730)
